Disease: primary congenital glaucoma
Species: Rattus norvegicus
Database: Alliance of Genome Resources disease annotations
Description: A glaucoma that is characterized by damage to the optic nerves that reduces peripheral vision and leads to blindness, has material basis in mutation in the MYOC gene and appears before the age of 5 without other associated abnormalities.
Identifier: DOID:0050593
Parent terms: is a monogenic disease; is a physical disorder; is a glaucoma; is a Hereditary Eye Diseases
Child terms with annotated genes: buphthalmos (4); hydrophthalmos (4)
Evidence codes: IEA electronic annotation

Associated genes (3):
- Cdk7 (cyclin-dependent kinase 7): implicated via orthology, IEA based on KIN28 (Sce)
- Ltbp2 (latent transforming growth factor beta binding protein 2): implicated via orthology, IEA based on LTBP2 (Hsa)
- Tek (TEK receptor tyrosine kinase): implicated via orthology, IEA based on TEK (Hsa)

Further genes annotated to more specific terms (4):
- Cyp1b1 (cytochrome P450, family 1, subfamily b, polypeptide 1)
- Foxc1 (forkhead box C1)
- Lrp2 (LDL receptor related protein 2)
- Tyr (tyrosinase)
